Organism: Caenorhabditis elegans
Source: Gene Ontology annotations
Aspect: biological process
Evidence codes: IEA electronic annotation; ISS sequence or structural similarity

Genes annotated directly (4):
- ceh-28 (Homeobox protein ceh-28): involved in, ISS PMID:9425137
- bra-2 (MYND-type domain-containing protein): involved in, IEA
- ceh-24 (Homeobox protein ceh-24): involved in, ISS PMID:9425137
- bra-1 (MYND-type domain-containing protein): involved in, IEA

Further genes annotated to more specific terms (13):
- ntl-3 (NOT2/NOT3/NOT5 C-terminal domain-containing protein;Not3 domain-containing protein)
- gei-13 (Gex-3-interacting protein 13)
- ntl-2.1 (NOT2/NOT3/NOT5 C-terminal domain-containing protein)
- ntl-4 (CCR4-NOT transcription complex subunit 4)
- ntl-9 (CCR4-NOT transcription complex subunit 9)
- ell-1 (OCEL domain-containing protein)
- cdk-12 (Cyclin-dependent kinase 12)
- cdc-73 (Cell division cycle protein 73)
- ccnk-1 (Cyclin-like domain-containing protein)
- let-711 (CCR4-NOT transcription complex subunit let-711)
- ccf-1 (CCR4-NOT transcription complex subunit 7)
- gtf-2F1 (Transcription initiation factor IIF subunit alpha)
- ntl-11 (CCR4-NOT transcription complex subunit 11;uncharacterized protein)

GO term: regulation of transcription elongation by RNA polymerase II
Any process that modulates the frequency, rate or extent of transcription elongation, the extension of an RNA molecule after transcription initiation and promoter clearance by the addition of ribonucleotides, catalyzed by RNA polymerase II.
Identifier: GO:0034243
Synonyms: regulation of RNA elongation from RNA polymerase II promoter; regulation of transcription elongation from RNA polymerase II promoter
Parent terms: is a regulation of DNA-templated transcription elongation
Regulates: regulates transcription elongation by RNA polymerase II
Child terms with annotated genes: positive regulation of transcription elongation by RNA polymerase II (12); negative regulation of transcription elongation by RNA polymerase II (1)
